# HBV genotype B polymerase (gene: P)

Organism: Homo sapiens
Source: Enrichr library Virus-Host PPI P-HIPSTer 2020
Set type: human proteins that interact, or are predicted to interact, with a virus or viral protein
Resource: http://phipster.org/

Genes (27):
APP, BAG3, BRCA1, CSNK2A1, ELAVL1, EP300, ESR1, EZR, FN1, GRB2, HSPA4, MSN, NPM1, PKM, SMAD3, SRC, STAT3, TP53, TUBB, UBC, VARS1, YWHAB, YWHAE, YWHAG, YWHAH,
YWHAQ, YWHAZ
